Organism: Saccharomyces cerevisiae S288C
Source: Gene Ontology annotations
Aspect: biological process
Evidence codes: IBA biological aspect of ancestor; IDA direct assay; IEA electronic annotation; IGI genetic interaction; IMP mutant phenotype; NAS non-traceable author statement

Genes annotated directly (11):
- CDC48 (AAA family ATPase CDC48): involved in, IMP PMID:20508643
- VAC8 (protein anchor VAC8): involved in, IDA PMID:31262095
- UBP3 (mRNA-binding ubiquitin-specific protease UBP3): involved in, IMP PMID:18391941; NAS PMID:18391941
- PRO1 (glutamate 5-kinase): involved in, IGI with UBP3 PMID:27442630; IGI with BRE5 PMID:27442630; IMP PMID:27442630
- RSA1 (Rsa1p): involved in, IDA PMID:40294649
- BRE5 (Bre5p): involved in, IMP PMID:18391941; NAS PMID:18391941
- RPL12B (60S ribosomal protein uL11 RPL12B): acts upstream of or within, IGI with RPL12A PMID:39934334 | involved in, IEA
- RPL12A (60S ribosomal protein uL11 RPL12A): acts upstream of or within, IGI with RPL12B PMID:39934334 | involved in, IEA
- ATG11 (autophagy protein ATG11): involved in, IMP PMID:27659307; IBA
- RSP5 (NEDD4 family E3 ubiquitin-protein ligase): involved in, IGI with UBP3 PMID:18670191
- DOA1 (Doa1p): involved in, IMP PMID:20508643

Complexes and other annotated entities (1):
- UBP3-BRE5 ubiquitin hydrolase complex: involved in, NAS PMID:18391941

GO term: ribophagy
The selective degradation of mature ribosomes by macroautophagy.
Identifier: GO:0034517
Parent terms: is a macroautophagy
